Gene set: PMC10999050__F3
Species: Homo sapiens
Database: Harmonizome dataset PFOCR Pathway Figure Associations 2024
Description: Gene Ontology and Kyoto Encyclopedia of Genes and Genomes analysis (Pathway Figure Optical Character Recognition, )
Study: PMC10999050
Link: https://pfocr.wikipathways.org/figures/PMC10999050__F3.html
Set type: pathway
Association: protein-pathway associations extracted from figures in published literature
Measurement: association by literature curation

Genes (17):
BAX, CALM1, CASP3, CASP8, CASP9, CCND1, CDKN1A, FASLG, FOXO1, IL1B, MYC, PRKACA, PRKCA, PTGS2, RELA, STAT3, TNF
